# DNA duplex unwinding (GO:0032508)

Organism: Homo sapiens
Source: miEAA, GO Annotations indirect mature

microRNAs (352):
hsa-miR-5698 hsa-miR-6796-3p hsa-miR-6781-3p hsa-miR-548e-5p hsa-miR-1-3p hsa-miR-6516-5p hsa-miR-1252-3p hsa-miR-99a-5p hsa-miR-615-3p hsa-miR-6077 hsa-miR-3125 hsa-miR-892a hsa-miR-6506-5p hsa-miR-203a-3p hsa-miR-6127 hsa-miR-98-5p hsa-miR-3613-3p hsa-miR-6760-5p hsa-miR-4311 hsa-miR-148b-5p hsa-miR-4501 hsa-miR-23a-5p hsa-miR-3118 hsa-miR-7160-5p hsa-miR-6499-5p
hsa-miR-766-5p hsa-miR-584-3p hsa-miR-3149 hsa-miR-4478 hsa-miR-7847-3p hsa-miR-5186 hsa-miR-6817-5p hsa-miR-1286 hsa-miR-513a-3p hsa-miR-503-5p hsa-miR-190a-3p hsa-miR-6762-3p hsa-miR-877-3p hsa-miR-224-5p hsa-miR-4524b-5p hsa-miR-558 hsa-miR-4769-3p hsa-miR-1296-5p hsa-miR-18a-3p hsa-miR-543 hsa-miR-888-5p hsa-miR-455-3p hsa-miR-4277 hsa-miR-93-5p hsa-miR-1277-5p
hsa-miR-329-3p hsa-miR-6807-5p hsa-miR-3120-5p hsa-miR-451b hsa-miR-149-5p hsa-miR-6838-5p hsa-miR-5584-5p hsa-miR-4476 hsa-miR-216a-3p hsa-let-7f-5p hsa-miR-1247-3p hsa-miR-8054 hsa-miR-6873-5p hsa-let-7b-5p hsa-miR-4504 hsa-miR-4725-3p hsa-miR-4726-5p hsa-miR-142-3p hsa-miR-4481 hsa-miR-4784 hsa-miR-1287-3p hsa-miR-500b-3p hsa-miR-485-5p hsa-miR-4639-3p hsa-miR-1252-5p
hsa-miR-3606-3p hsa-miR-4310 hsa-miR-130b-5p hsa-miR-6874-3p hsa-miR-6893-5p hsa-miR-6500-3p hsa-miR-124-3p hsa-miR-3135b hsa-miR-505-3p hsa-miR-6828-5p hsa-miR-371b-5p hsa-miR-765 hsa-let-7a-5p hsa-miR-4753-3p hsa-miR-4533 hsa-miR-5089-5p hsa-miR-3925-5p hsa-miR-3929 hsa-miR-25-3p hsa-miR-6867-5p hsa-miR-7113-5p hsa-miR-4257 hsa-miR-6820-3p hsa-miR-6888-3p hsa-miR-1296-3p
hsa-miR-5693 hsa-miR-3160-3p hsa-miR-5006-3p hsa-miR-155-5p hsa-miR-122b-3p hsa-miR-221-3p hsa-miR-324-5p hsa-miR-215-5p hsa-miR-511-5p hsa-miR-4538 hsa-miR-574-5p hsa-miR-4695-5p hsa-miR-3664-3p hsa-miR-2909 hsa-miR-374a-5p hsa-miR-4453 hsa-miR-514b-5p hsa-miR-193b-3p hsa-miR-4464 hsa-miR-7154-3p hsa-miR-5093 hsa-miR-1827 hsa-miR-603 hsa-miR-4430 hsa-miR-6830-3p
hsa-miR-20a-3p hsa-miR-99b-3p hsa-miR-4306 hsa-miR-6869-5p hsa-miR-6840-3p hsa-miR-6874-5p hsa-miR-6888-5p hsa-miR-192-5p hsa-miR-873-5p hsa-miR-513c-3p hsa-miR-4423-5p hsa-miR-7160-3p hsa-miR-18a-5p hsa-miR-4755-5p hsa-miR-4496 hsa-miR-320a-3p hsa-miR-6833-3p hsa-miR-6500-5p hsa-miR-4635 hsa-miR-642a-5p hsa-miR-3150b-3p hsa-miR-2467-3p hsa-miR-8062 hsa-miR-3681-3p hsa-miR-373-3p
hsa-miR-8066 hsa-miR-4439 hsa-miR-4644 hsa-miR-4723-5p hsa-miR-1226-3p hsa-miR-7856-5p hsa-miR-539-3p hsa-miR-362-3p hsa-miR-504-3p hsa-miR-26b-5p hsa-miR-5003-3p hsa-miR-143-5p hsa-miR-6845-5p hsa-miR-195-5p hsa-miR-335-5p hsa-miR-6727-3p hsa-miR-484 hsa-miR-4524b-3p hsa-miR-6791-3p hsa-miR-3941 hsa-miR-335-3p hsa-miR-1260a hsa-miR-3677-5p hsa-miR-7702 hsa-miR-5582-5p
hsa-miR-5197-3p hsa-miR-619-5p hsa-miR-4271 hsa-miR-23b-5p hsa-miR-4640-5p hsa-miR-4512 hsa-miR-4460 hsa-miR-210-3p hsa-miR-6858-5p hsa-miR-8085 hsa-miR-6794-3p hsa-miR-33a-3p hsa-miR-4745-5p hsa-miR-616-5p hsa-miR-3658 hsa-miR-6512-5p hsa-miR-373-5p hsa-miR-4748 hsa-miR-548k hsa-miR-2682-3p hsa-miR-3928-3p hsa-miR-1976 hsa-miR-6870-5p hsa-miR-4279 hsa-miR-8068
hsa-miR-544a hsa-miR-34b-3p hsa-miR-4649-3p hsa-miR-6499-3p hsa-miR-6086 hsa-miR-6130 hsa-miR-410-3p hsa-miR-604 hsa-miR-3622a-5p hsa-miR-3124-3p hsa-miR-3652 hsa-miR-377-5p hsa-miR-4524a-5p hsa-miR-6809-3p hsa-miR-3173-3p hsa-miR-7111-5p hsa-miR-4423-3p hsa-miR-200b-3p hsa-miR-4324 hsa-miR-4261 hsa-miR-6876-5p hsa-miR-424-5p hsa-miR-654-5p hsa-miR-6884-5p hsa-miR-4633-3p
hsa-miR-1295b-3p hsa-miR-6835-3p hsa-miR-4717-3p hsa-miR-940 hsa-miR-4727-3p hsa-let-7c-5p hsa-miR-485-3p hsa-miR-1304-3p hsa-miR-6783-5p hsa-miR-943 hsa-miR-375-3p hsa-miR-329-5p hsa-miR-2110 hsa-miR-128-3p hsa-miR-16-1-3p hsa-miR-93-3p hsa-miR-5579-3p hsa-miR-592 hsa-miR-4768-5p hsa-miR-134-5p hsa-miR-647 hsa-miR-665 hsa-miR-223-5p hsa-miR-6762-5p hsa-miR-6747-3p
hsa-miR-6891-5p hsa-miR-4711-3p hsa-miR-216b-5p hsa-miR-423-3p hsa-miR-1267 hsa-miR-6721-5p hsa-miR-1225-3p hsa-miR-1297 hsa-miR-6731-5p hsa-miR-1200 hsa-miR-646 hsa-miR-144-3p hsa-miR-6750-3p hsa-miR-512-5p hsa-miR-3614-5p hsa-miR-145-5p hsa-miR-132-3p hsa-miR-6129 hsa-miR-548av-5p hsa-miR-541-3p hsa-miR-16-5p hsa-miR-15b-5p hsa-miR-5680 hsa-miR-34a-5p hsa-miR-4284
hsa-miR-4266 hsa-miR-935 hsa-miR-26a-5p hsa-miR-1285-5p hsa-miR-30a-5p hsa-miR-4465 hsa-miR-24-3p hsa-miR-196a-5p hsa-miR-4768-3p hsa-miR-3160-5p hsa-miR-7157-5p hsa-miR-3664-5p hsa-miR-216a-5p hsa-miR-544b hsa-miR-3916 hsa-miR-4510 hsa-miR-4446-5p hsa-miR-6808-5p hsa-miR-483-3p hsa-miR-1182 hsa-miR-4727-5p hsa-miR-6776-3p hsa-miR-122-5p hsa-miR-15a-5p hsa-miR-6133
hsa-miR-6887-5p hsa-miR-27b-3p hsa-miR-21-3p hsa-miR-4722-5p hsa-miR-8485 hsa-miR-6501-5p hsa-miR-4683 hsa-miR-944 hsa-miR-6513-3p hsa-miR-660-3p hsa-miR-510-5p hsa-miR-4709-3p hsa-miR-367-5p hsa-miR-3185 hsa-miR-425-5p hsa-miR-5011-5p hsa-miR-4762-5p hsa-miR-6894-5p hsa-miR-4999-3p hsa-miR-6842-3p hsa-miR-186-5p hsa-miR-6780b-5p hsa-miR-511-3p hsa-miR-498-5p hsa-miR-6829-3p
hsa-miR-6781-5p hsa-miR-1281 hsa-miR-548n hsa-miR-744-3p hsa-miR-3136-5p hsa-miR-342-5p hsa-miR-5196-5p hsa-miR-4487 hsa-miR-491-5p hsa-miR-6859-5p hsa-miR-6795-5p hsa-miR-3617-3p hsa-miR-1292-5p hsa-miR-4689 hsa-miR-497-5p hsa-miR-4747-5p hsa-miR-3164 hsa-miR-1233-3p hsa-miR-744-5p hsa-miR-3175 hsa-miR-513c-5p hsa-miR-4779 hsa-miR-6895-5p hsa-miR-597-5p hsa-miR-185-5p
hsa-miR-4722-3p hsa-miR-99a-3p
